Organism: Rattus norvegicus
Source: Rat Genome Database disease ontology annotations
Evidence codes: ISO sequence orthology

Genes annotated directly (1):
- Cpa6 (carboxypeptidase A6): ISO from OMIM; ISO from ClinVar PMID:25741868

Disease: familial temporal lobe epilepsy 5
A temporal lobe epilepsy that has material basis in heterozygous mutation in the CPA6 gene on chromosome 8q13.
Identifier: DOID:0060752
Synonyms: ETL5
Parent terms: is a autosomal dominant disease; is a autosomal recessive disease; is a temporal lobe epilepsy
